Organism: Homo sapiens
Source: HGNC gene groups

Members (2):
- RHOT1 (ras homolog family member T1)
- RHOT2 (ras homolog family member T2)

Gene group: Miro like atypical Rho GTPases (RHOT)
Mitochondrial Rho proteins (Miro-1, Q8IXI2 [encoded by RHOT1] and Miro-2, Q8IXI1 [encoded by RHOT2]), are atypical Rho GTPases. They have a unique domain organisation, with tandem GTP-binding domains and two EF hand domains (PF00036), that may bind calcium. They are also larger than classical small GTPases. It has been proposed that they are involved in mitochondrial homeostasis and apoptosis.
Identifier: HGNC group 392
Parent terms: subgroup of Ras small GTPase superfamily
